Organism: Homo sapiens
Source: Harmonizome dataset CTD Gene-Chemical Interactions
Set type: chemical
Association: gene-chemical associations by manual literature curation
Measurement: association by literature curation

Genes (13):
- MKI67 (marker of proliferation Ki-67)
- CASP8 (caspase 8)
- CASP3 (caspase 3)
- ACHE (acetylcholinesterase (Yt blood group))
- CAT (catalase)
- BDNF (brain derived neurotrophic factor)
- BCL2 (BCL2 apoptosis regulator)
- BAX (BCL2 associated X, apoptosis regulator)
- RB1 (RB transcriptional corepressor 1)
- CDK4 (cyclin dependent kinase 4)
- CASP2 (caspase 2)
- CASP9 (caspase 9)
- CCND1 (cyclin D1)

Gene list: 3-nitropropionic acid
Link: http://ctdbase.org/detail.go?type=chem&acc=C015392
